GO term: positive regulation of amyloid precursor protein biosynthetic process
Species: Sus scrofa
Database: Gene Ontology annotations
Description: Any process that activates or increases the frequency, rate or extent of the chemical reactions and pathways resulting in the formation of amyloid precursor protein (APP), the precursor of amyloid-beta.
Identifier: GO:0042986
Synonyms: positive regulation of amyloid precursor protein anabolism; positive regulation of amyloid precursor protein biosynthesis; positive regulation of amyloid precursor protein formation; positive regulation of amyloid precursor protein synthesis; positive regulation of APP biosynthesis; positive regulation of APP biosynthetic process
Parent terms: is a positive regulation of glycoprotein biosynthetic process; is a regulation of amyloid precursor protein biosynthetic process
Regulates: positively regulates amyloid precursor protein biosynthetic process
Aspect: biological process
Evidence codes: IEA electronic annotation

Genes annotated directly (3):
- ABCA2 (ATP binding cassette subfamily A member 2): involved in, IEA
- RECK (reversion inducing cysteine rich protein with kazal motifs): involved in, IEA
- SOAT1 (sterol O-acyltransferase 1): involved in, IEA
